# microvesicle (GO:1990742)

Organism: Homo sapiens
Source: miEAA, GO Annotations mature

microRNAs (1):
hsa-miR-31-5p
